Mesenchymal cell, Mesoderm
Mus musculus, CellMarker 2.0

Cell Ontology: CL:0008019
Papers: Hedgehog–FGF signaling axis patterns anterior mesoderm during gastrulation. Proceedings of the National Academy of Sciences of the United States of America 2020 (PMID 32561646)
Tissue: Mesoderm
Condition: normal

Marker genes (4):
- Col1a1 (collagen, type I, alpha 1): experiment (PMID 32561646)
- Col1a2 (collagen, type I, alpha 2): experiment (PMID 32561646)
- Dlk1 (delta like non-canonical Notch ligand 1): experiment (PMID 32561646)
- Postn (periostin, osteoblast specific factor): experiment (PMID 32561646)
